Pemphigus Benign Familial
Homo sapiens, miEAA, MNDR precursor

microRNAs (12):
hsa-mir-451a, hsa-mir-124-2, hsa-mir-1972-1, hsa-mir-1184-1, hsa-mir-124-3, hsa-mir-203a, hsa-mir-151a, hsa-mir-371a, hsa-mir-664a, hsa-mir-486-1, hsa-mir-663a, hsa-mir-509-1
